Organism: Homo sapiens
Source: Gene Ontology annotations
Aspect: biological process
Evidence codes: ISS sequence or structural similarity

Genes annotated directly (1):
- MIR17 (microRNA 17): involved in, ISS

GO term: negative regulation of apoptosome assembly
Any process that stops, prevents or reduces the frequency, rate or extent of apoptosome assembly.
Identifier: GO:1905101
Synonyms: down regulation of apoptosome assembly; down regulation of apoptosome formation; down-regulation of apoptosome assembly; down-regulation of apoptosome formation; downregulation of apoptosome assembly; downregulation of apoptosome formation
Parent terms: is a negative regulation of protein-containing complex assembly; is a regulation of apoptosome assembly; is a negative regulation of apoptotic signaling pathway
Regulates: negatively regulates apoptosome assembly
